Organism: Homo sapiens
Source: Rat Genome Database disease ontology annotations
Evidence codes: IAGP association of genotype and phenotype; IEP expression pattern

Genes annotated directly (5):
- CXCL8 (C-X-C motif chemokine ligand 8): susceptibility, IAGP PMID:20015396
- HLA-B (major histocompatibility complex, class I, B): IAGP PMID:18824733
- IL10 (interleukin 10): IAGP PMID:11023480; IEP PMID:18628987 | severity, IAGP PMID:15789056; IAGP PMID:17947295
- IL17A (interleukin 17A): IEP PMID:21911461
- TNF (tumor necrosis factor): IAGP PMID:17330135

Shown not to apply (1):
- IL10 : no association, IAGP PMID:11023480

Further genes annotated to more specific terms (1):
- COL1A1 (collagen type I alpha 1 chain)

Disease: trachoma
A commensal bacterial infectious disease that results in infection located in eye, has material basis in Chlamydia trachomatis (A, B, Ba and C serovars), which is transmitted by contact with eye discharge from the infected person and transmitted by congenital method. The infection causes eyelid to turn inward which makes eyelashes to scratch the cornea.
Identifier: DOID:11265
Synonyms: active stage trachoma; Egyptian ophthalmia; trachoma dubium; trachomas
Parent terms: is a commensal bacterial infectious disease; is a corneal disease; is a chlamydia; is a bacterial conjunctivitis
Child terms with annotated genes: Trachomatous Trichiasis (1)
